lymphatic vessel hyperplasia
Mus musculus, Mouse Genome Informatics, Mammalian Phenotype annotations of single-gene genotypes

increase in the number of normal cells in normal arrangement in the lymphatic vessels, typically resulting in increased size

Identifier: MP:0004106
Synonyms: hyperplastic lymphatic vessel; hyperplastic lymphatic vessels
Parent terms: is a enlarged lymphatic vessel

Genes whose perturbation gives this phenotype (6):
- Foxc2 (forkhead box C2): Foxc2<tm1Miu>/Foxc2<+> PMID:12719382
- Kdr (kinase insert domain protein receptor): Kdr<tm1Ykub>/Kdr<tm1Ykub> PMID:25417109
- Nrp2 (neuropilin 2): Nrp2<tm1.2Mom>/Nrp2<tm1.2Mom> PMID:26319580
- Ptpn14 (protein tyrosine phosphatase, non-receptor type 14): Ptpn14<Gt(RRR484)Byg>/Ptpn14<Gt(RRR484)Byg> PMID:20826270
- Syk (spleen tyrosine kinase): Syk<tm1Paw>/Syk<tm1Paw> PMID:20230750
- Tie1 (tyrosine kinase with immunoglobulin-like and EGF-like domains 1): Tie1<tm1Scba>/Tie1<tm1Scba> PMID:20223757; Tie1<tm1.1Scba>/Tie1<tm1.1Scba> PMID:20223757
